# Uterine Prolapse

Organism: Homo sapiens
Source: DisGeNET, all sources
Class: Anatomical Abnormality

Score 0.1 to 0.3 (3):
COL3A1, SMAD3, RPS6KA3

Score below 0.1, mostly text-mined (9):
ACTB, ELANE, ELN, FBL, EFEMP1, SERPINA1, FBLN5, PCDHGA12, PPP1R2C

UMLS: C0042140
